Organism: Saccharomyces cerevisiae
Source: TFLink, small-scale evidence

Targets (4):
- STL1 (glucose-inactivated glycerol proton symporter STL1): tag visualisation by enzyme assay [Yeastract]; PMID 12482976, 24170807
- IME1 (transcription factor IME1): chromatin immunoprecipitation assay,reverse transcription pcr [Yeastract]; PMID 24170807, 29301906
- CWP1 (Cwp1p): chromatin immunoprecipitation array,tag visualisation by enzyme assay [Yeastract]; PMID 19487574, 12399584, 15343339, 24170807, 12482976
- UBI4 (ubiquitin): reverse transcription pcr [Yeastract]; PMID 24170807, 27693355

Transcription factor: SMP1 (Smp1p)
